# lipoxin B4 metabolic process

Organism: Rattus norvegicus
Source: Gene Ontology annotations
Aspect: biological process
Evidence codes: ISO sequence orthology

The chemical reactions and pathways involving lipoxin B4. Lipoxin B4 is a C20 hydroxy fatty acid having (5S)-, (14R)- and (15S)-hydroxy groups as well as (6E)- (8Z)-, (10E)- and (12E)-double bonds.

Genes annotated directly (1):
- Cyp4f18 (cytochrome P450, family 4, subfamily f, polypeptide 18): involved in, ISO

Further genes annotated to more specific terms (1):
Alox12

Identifier: GO:2001304
Synonyms: lipoxin B4 metabolism; LXB4 metabolic process; LXB4 metabolism
Parent terms: is a long-chain fatty acid metabolic process; is a unsaturated fatty acid metabolic process; is a fatty acid derivative metabolic process
Child terms with annotated genes: lipoxin B4 biosynthetic process (1)
